Disease: cerebral cortical dysplasia
Species: Homo sapiens
Database: GenCC gene-disease validity submissions
Identifier: MONDO:0017094

Genes (1):
- PLXNC1 (plexin C1): limited (autosomal dominant, PanelApp Australia) PMID:36808730
